# Dendritic cells, NA

Organism: Homo sapiens
Source: singleCellBase
Tissue: NA

Markers, PMID 31348891 (36):
BATF3, C1orf54, CD74, CD83, CLEC9A, CLNK, CPVL, CST3, CTD-2319I12.1, DSE1L3, FBXO27, FLT3, HLA-DMA, HLA-DMB, HLA-DPA1, HLA-DPB1, HLA-DQA1, HLA-DQA2, HLA-DQB1, HLA-DQB2, HLA-DRA, HLA-DRB1, HLA-DRB5, IDO1, IRF8,
LGALS2, LYZ, MPEG1, S100B, SERPINF2, SLAMF8, SPI1, TACSTD2, TLR10, TNNI2, WDFY4

Markers, PMID 31348891 (38):
FCER1A, OLR1, HLA-DMB, HLA-DRB5, TYROBP, HLA-DPA1, LYZ, RP11-365O16.3, HLA-DQA1, HLA-DQB1, IGSF6, CPVL, HLA-DPB1, CAC2D3, CD1E, ASGR2, SIRPB1, FCER1G, LST1, AIF1, CLEC10A, MS4A6A, HLA-DRA, SPI1, MNDA,
CD207, HLA-DMA, CD1B, HLA-DQB2, PLD4, CD74, CLEC4F, JAML, IL1B, CD1C, CST3, HLA-DRB1, CFP

Markers, PMID 33151294 (1):
CST3

Subtypes: Dendritric cells (DC) 1; Dendritric cells (DC) 2
Papers: Intra-and Inter-cellular Rewiring of Human Colon during Uicerative Colitis | ILoReg:a tool for high-resolution cell population identification from single-cell RNA-seq data
